Organism: Dictyostelium discoideum
Source: Gene Ontology annotations
Aspect: molecular function
Evidence codes: IBA biological aspect of ancestor; IEA electronic annotation

Genes annotated directly (1):
- adi1 (ARD/ARD' family protein): enables, IEA; IBA

GO term: acireductone dioxygenase [iron(II)-requiring] activity
Catalysis of the reaction: 1,2-dihydroxy-5-(methylthio)pent-1-en-3-one + O2 = 4-methylthio-2-oxobutanoate + formate + H+.
Identifier: GO:0010309
Synonyms: 1,2-dihydroxy-3-keto-5-methylthiopentene dioxygenase activity; acireductone dioxygenase (Fe2+-requiring) activity
Parent terms: is a oxidoreductase activity, acting on single donors with incorporation of molecular oxygen, incorporation of two atoms of oxygen
